Gene set: N6-methyladenosine-containing RNA binding
Species: Homo sapiens
Database: Harmonizome dataset GO Molecular Function Annotations 2023
Description: Interacting selectively and non-covalently with an RNA molecule modified by N6-methyladenosine (m6A), a modification present at internal sites of mRNAs and some non-coding RNAs. (Gene Ontology, GO_1990247)
Link: http://amigo.geneontology.org/amigo/term/GO:1990247
Set type: molecular function
Association: gene-molecular function associations from curated gene annotations
Measurement: association by literature curation

Genes (11):
YTHDC1, IGF2BP1, YTHDF1, YTHDF3, IGF2BP2, YTHDC2, YTHDF2, HNRNPA2B1, IGF2BP3, FMR1, HNRNPC
